Organism: Homo sapiens
Source: Enrichr library PFOCR Pathways 2023
Set type: genes read from a pathway figure of a published paper
Resource: https://pfocr.wikipathways.org/

Genes (12):
HDAC1, HIF1A, MMP2, MMP9, ROCK1, SMAD2, SMAD3, SMAD4, SRC, TF, TRF, VHL

Gene list: PMC7461721 F5
Study: PMC7461721
